Organism: Mus musculus
Source: Mouse Genome Informatics, Mammalian Phenotype annotations of single-gene genotypes

Genes whose perturbation gives this phenotype (3):
- En1 (engrailed 1): En1<tm2Alj>/En1<tm2Alj> PMID:17537797
- Lmx1b (LIM homeobox transcription factor 1 beta): Lmx1b<tm1Rjo>/Lmx1b<tm1Rjo> PMID:17166916
- Wnt1 (WNT family member 1): Wnt1<tm1Brd>/Wnt1<tm1Brd> PMID:2205396

Phenotype: decreased rhombomere 1 size
reduced size of the first transiently divided segment of the developing rhombencephalon; rhombomeres are lineage restricted, express different genes from one another, and adopt different developmental fates; rhombomeres are numbered in caudal to rostral order with the first rhombomere arising next to the midbrain-hindbrain boundary, or isthmus
Identifier: MP:0012785
Synonyms: reduced rhombomere 1 size
Parent terms: is a abnormal rhombomere 1 morphology
